Nuclear microtubule
Homo sapiens, Enrichr library Jensen COMPARTMENTS

Set type: proteins located in a subcellular compartment
Resource: http://compartments.jensenlab.org/

Genes (15):
- CALM1 (calmodulin 1)
- ERC2 (ELKS/RAB6-interacting/CAST family member 2)
- OXA1L (OXA1L mitochondrial inner membrane insertase)
- PYDC1 (pyrin domain containing 1)
- TUBGCP3 (tubulin gamma complex component 3)
- CYTH1 (cytohesin 1)
- SUN1 (Sad1 and UNC84 domain containing 1)
- CALM2 (calmodulin 2)
- PCNT (pericentrin)
- DNAJB1 (DnaJ heat shock protein family (Hsp40) member B1)
- KIF9 (kinesin family member 9)
- EML3 (EMAP like 3)
- CALM3 (calmodulin 3)
- SUN2 (Sad1 and UNC84 domain containing 2)
- TUBGCP2 (tubulin gamma complex component 2)
